Organism: Homo sapiens
Source: Enrichr library PFOCR Pathways 2023
Set type: genes read from a pathway figure of a published paper
Resource: https://pfocr.wikipathways.org/

Genes (9):
- CAV2 (caveolin 2)
- CD24 (CD24 molecule)
- CD36 (CD36 molecule (CD36 blood group))
- CETP (cholesteryl ester transfer protein)
- FLI1 (Fli-1 proto-oncogene, ETS transcription factor)
- GP9 (glycoprotein IX platelet)
- HNRNPA1 (heterogeneous nuclear ribonucleoprotein A1)
- LAMP1 (lysosome associated membrane protein 1)
- MADD (MAP kinase activating death domain)

Gene set: PMC5360511 F5
Study: PMC5360511
